Organism: Mus musculus
Source: DIANA-TarBase v9

Targets supported by HITS-CLIP (4):
- Furin (furin, paired basic amino acid cleaving enzyme)
- Nup98 (nucleoporin 98)
- Zbtb25 (zinc finger and BTB domain containing 25)
- Nr4a3 (nuclear receptor subfamily 4, group A, member 3)

microRNA: mmu-miR-8094
